# DNA damage response

Organism: Aspergillus nidulans FGSC A4
Source: Gene Ontology annotations
Aspect: biological process
Evidence codes: IBA biological aspect of ancestor; IEA electronic annotation; IEP expression pattern; IMP mutant phenotype

Any process that results in a change in state or activity of a cell (in terms of movement, secretion, enzyme production, gene expression, etc.) as a result of a stimulus indicating damage to its DNA from environmental insults or errors during metabolism.

Genes annotated directly (9):
- ANIA_05165 (protein uvsD): acts upstream of or within, IMP PMID:10564263
- ANIA_00596 (protein ddbA): acts upstream of or within, IEP PMID:18060432; IMP PMID:18060432
- ANIA_05494 (serine/threonine protein kinase chkA): acts upstream of or within, IEP PMID:18245360; IMP PMID:23505451
- atrA (protein kinase MEC1): acts upstream of or within, IMP PMID:10564263; IMP PMID:10747054; IMP PMID:23505451
- ANIA_06977 (Chromosome segregation in meiosis protein 3): involved in, IBA; IEA
- end3 (cytoskeletal adaptor protein SagA): acts upstream of or within, IMP PMID:10102359
- ANIA_10635 (chromatin-binding protein CTF4): involved in, IEA | acts upstream of or within, IMP PMID:15654119
- ANIA_07563 (protein chkC): acts upstream of or within, IMP PMID:23505451
- ANIA_04279 (protein chkB): acts upstream of or within, IEP PMID:18245360; IMP PMID:23505451

Genes annotated directly: involved in, IEA (16):
- adaB (chromatin-binding transcription regulator ADA2)
- tel1
- rcoA (protein rcoA)
- ANIA_01708 (mismatch repair ATPase MSH6)
- ANIA_04161 (SOS response-associated peptidase)
- cdcA (phosphoprotein phosphatase CDC14)
- swoH
- ANIA_06261 (uncharacterized protein)
- ANIA_02491 (MCM DNA helicase complex subunit MCM2)
- ANIA_03947 (DNA-(apurinic or apyrimidinic site) lyase APN1)
- uvsH
- ANIA_03629 (putative formamidopyrimidine-DNA glycosylase)
- rad14 (DNA repair protein RAD14)
- ANIA_04789 (DNA-directed DNA polymerase zeta catalytic subunit REV3)
- gcnE (histone acetyltransferase GCN5)
- ANIA_02139 (DNA 5'-adenosine monophosphate hydrolase)

Genes annotated directly: involved in, IBA (13):
- AN10449
- ANIA_00854 (uncharacterized protein)
- ANIA_01485 (casein kinase II)
- ANIA_05209 (F-box protein)
- ANIA_07652 (putative DNA helicase)
- ANIA_07750 (uncharacterized protein)
- ANIA_08807 (H3 histone acetyltransferase RTT109)
- ANIA_09360 (putative C2H2 finger domain protein (Kin17))
- ANIA_10008 (cullin family protein)
- ANIA_10282 (damage-control phosphatase ARMT1 family protein)
- ANIA_10707 (putative SNF2 family helicase/ATPase)
- cbfA (putative CBF/NF-Y family transcription factor)
- ubaA (E1 ubiquitin-activating protein ubaA)

Further genes annotated to more specific terms (192):
ANIA_03797, ANIA_01564, ANIA_03951, ANIA_03619, ANIA_05992, ANIA_10757, psf2, ANIA_06114, ANIA_09436, uvsJ, ANIA_08876, ANIA_06054, ANIA_00881, ANIA_10415, ANIA_01282, ANIA_10443, ANIA_07435, ANIA_01221, rrd1, msh3, ANIA_07439, ANIA_10794, ANIA_08713, ku80, ANIA_02304,
ANIA_07296, fen1, ANIA_03644, ANIA_06988, ANIA_08259, ANIA_07325, cpcC, ANIA_02935, ANIA_00437, ANIA_03909, ANIA_03062, ANIA_04283, ANIA_10978, mph1, ANIA_05235, ANIA_01231, ANIA_10145, ANIA_07759, ANIA_02256, ANIA_03620, ANIA_07308, ANIA_06316, ANIA_03035, ANIA_05903, ANIA_05569,
ANIA_09091, ANIA_08064, ANIA_04587, ANIA_00387, ino80, AN1226, ANIA_06517, chl1, ANIA_10523, ANIA_00957, ANIA_00582, ANIA_10677, tof1, ANIA_05620, ANIA_10518, ANIA_06616, ANIA_06300, ANIA_00103, ANIA_07782, ANIA_05114, ANIA_01245, ANIA_01961, ANIA_03129, ANIA_10434, ANIA_01237,
ANIA_05483, ANIA_02087, ANIA_04272, ANIA_02969, ku70, ANIA_10076, ANIA_03890, ANIA_03372, ANIA_06728, ANIA_06682, sitA, slx4, ANIA_10017, ANIA_06070, ANIA_03186, ANIA_05216, ANIA_01668, ANIA_05112, ANIA_04710, mus81, ANIA_03811, pif1, ANIA_04519, ANIA_06583, ANIA_10497,
sld5, ANIA_02214, ANIA_04399, ANIA_00855, ANIA_10621, mpt, psf1, ANIA_07499, alkA, ANIA_06298, ANIA_00138, ANIA_00604, ANIA_02278, ANIA_04331, ANIA_02163, swc4, yaf9, ANIA_06678, ANIA_06878, ANIA_06069, ANIA_00260, ANIA_02973, ANIA_00228, ANIA_07994, ANIA_07103,
acnA, ANIA_04432, kin28, ANIA_07737, ANIA_08702, radC, ANIA_07538, rpt4, ANIA_10470, rad5, ANIA_05092, ANIA_00809, ANIA_07423, ANIA_04883, ANIA_10755, ANIA_10240, ANIA_06896, ANIA_05617, ANIA_04571, ANIA_08014, ANIA_04678, ANIA_00076, ANIA_03144, ANIA_10840, ANIA_07465,
ANIA_01479, ANIA_00730, ANIA_00872, ANIA_05479, slx1, ANIA_06186, ANIA_10322, ANIA_03373, ANIA_10181, ANIA_04348, ANIA_04365, ANIA_06044, ANIA_00598, ANIA_01906, eaf1, ANIA_06076, ANIA_00556, ANIA_10962, ANIA_02527, ANIA_07015, ANIA_03450, ANIA_04555, ANIA_08201, ANIA_00126, ANIA_05751,
ANIA_09092, ANIA_04736, ANIA_00304, ANIA_04072, ANIA_02739, ANIA_09467, ANIA_06827, pol2, ANIA_02446, lig4, dot1, esa1, ANIA_08742, ANIA_06303, bimG, ANIA_02637, ANIA_05911

Identifier: GO:0006974
Synonyms: cellular DNA damage response; cellular response to DNA damage stimulus; response to genotoxic stress
Parent terms: is a cellular response to stress
Child terms with annotated genes: DNA repair (195); DNA damage tolerance (15); signal transduction in response to DNA damage (23); telomere maintenance in response to DNA damage (1); DNA repair-dependent chromatin remodeling (1)
